Organism: Homo sapiens
Source: miEAA, NPInter mature

microRNAs (10):
- hsa-miR-138-2-3p
- hsa-miR-181b-3p
- hsa-miR-219a-5p
- hsa-miR-28-3p
- hsa-miR-4262
- hsa-miR-485-3p
- hsa-miR-532-3p
- hsa-miR-543
- hsa-miR-665
- hsa-miR-6884-5p

microRNA set: NONHSAG006153
